# type III intermediate filament

Organism: Danio rerio
Source: Gene Ontology annotations
Aspect: cellular component
Evidence codes: IBA biological aspect of ancestor; IDA direct assay

A type of intermediate filament, typically made up of one or more of the proteins vimentin, desmin, glial fibrillary acidic protein (GFAP), and peripherin. Unlike the keratins, the type III proteins can form both homo- and heteropolymeric IF filaments.

Genes annotated directly (2):
- gfap (glial fibrillary acidic protein): located in, IDA PMID:12801639
- vmac (vimentin type intermediate filament associated coiled-coil protein): is active in, IBA

Identifier: GO:0045098
Parent terms: is a intermediate filament
